Organism: Homo sapiens
Source: KEA3, GTEx.coexp library
Content: genes co-expressed with the kinase across GTEx samples

Co-expressed genes (300):
EXOSC10, BICD1, CEP97, CYP2U1, RDH10-AS1, SEMA5A, PODNL1, DLEU7, NRBP2, FMNL3, IL1RAPL1, TMOD2, DAG1, ZNF536, TLE1, PRICKLE1, LTBP4, PTCH2, GLDN, CHL1, TLDC2, EHBP1, PLSCR4, LINC00924, NDRG1,
FIGN, THSD7A, SEMA3B, OR2AT4, GAL3ST1, OR6B2, PRIMA1, ZBTB37, EGR2, EXTL1, LINC01028, EPB41L2, FOXE3, FIBIN, ABCA10, FLNB, PLLP, ABCA2, SLITRK2, PUF60, ENTPD2, BMPR1B, SPTBN1, BMP8B, GNRH1,
ENDOD1, STARD9, TENM3-AS2, FOXD3-AS1, HSPA12A, SOX10, LCTL, LINC02421, ENTHD1, CAB39L, SAMHD1, FOXD3, CASKIN2, XKR4, KCNQ1OT1, SBSPON, PHLDA3, ARHGAP19, DPYD-AS1, SECISBP2L, PLAG1, ADD3, PSMG3-AS1, ADAMTS14, ST8SIA6-AS1,
LGI2, NEK1, SPTBN5, MIA, SHC4, SH3TC2-DT, IL17B, FOXD2, TET1, SLC22A3, ST6GALNAC2, C12orf56, GLUL, SLC2A1, NRIP2, KCNG3, UACA, STARD13, KANK4, LRRTM4, MATN2, TJP1, TMEM132B, CLDN19, LINC01979,
INSC, OR7E14P, TSC22D3, MEGF9, NUMBL, TAFA5, USP53, WDR86, ZMAT1, MLIP, BEST1, SGCB, ADCY3, KANSL1L, MRAS, ANGPTL7, SLC25A48, CHEK2, WNT6, PRX, CHL1-AS1, ITGB8, SH3TC2, PMP22, GLI1,
TNRC6C, ABCA9, VWA1, KLRG2, SCUBE1, CAHM, PDZD2, KCTD11, MIR1915HG, PRRG3, LINC02450, ENPP6, SEMA4C, VIT, PMP2, DCDC2C, QKI, MICALL2, RHBDF1, LINC01310, APOD, INF2, NCMAP, PPP1R9A, IL34,
TNS3, SERPINB9, DMD, RTKN, ITGB4, DHH, LINC02567, OR6B3, TMEM215, IGFBP6, ITPRID2, UTRN, CLCN2, SMCO3, SYT10, ARHGAP39, DRP2, ITGA6, SPARC, ABCA8, BIRC7, TTC21B, CHL1-AS2, GPR137B, PAPLN,
LINC02473, AASS, CNTF, POU3F1, VIM, FRMD8, KCNMB4, ASPA, ALLC, OR7E47P, ARHGEF10, ARHGEF37, PDGFRL, PALS2, CADM4, GRIK3, SESN3, PLEKHA7, EBF2, KIAA1755, MFAP5, PROS1, MPRIP, PHLDB1, FUT8,
MAP3K11, PLEC, KCNK12, MATN3, GJC3, LRRC8B, GAB1, IGSF11, PRELID3A, ANKRD30B, SBF1P1, CDH7, KLHL29, LINC00466, SFRP4, SLC6A20, SFRP5, PIK3R1, IL9, LMO7DN-IT1, GAS7, PTPDC1, KIF19, SLC44A2, FLVCR2,
SVIP, SLITRK5, S100B, LRRC4C, PTPRU, MACC1-AS1, CDO1, CYB5R2, RAP1GDS1, ZDHHC8, SPRY2, AFAP1L2, LHPP, MIR657, FER, SFSWAP, FGF4, SORCS1, COL6A4P1, BBS2, TERF1, SCN7A, TMPRSS5, DACT1, LINC02242,
PTCH1, LINC02529, AHNAK, FAM178B, NR2F2, MEOX2, ARHGAP42, PLXNB3, GFRA3, FXYD1, MIR4500HG, MYCN, TSPAN15, RBM11, MPZ, RGL1, SLC35F1, TAX1BP3, GALNT17, SORCS2, CUEDC2, COL28A1, MAPK8IP1, GAS2L3, PLEKHG7,
HCN1, GPR173, PTGFR, LINC02181, AHR, FGFBP2, CDH19, LMTK1, SH3PXD2A, EMILIN3, FLRT2, PLEKHA4, STK11IP, LGI4, PTPRS, FIGNL2, SPIRE1, AKAP19, NGFR, EGFL8, PRKCA, LMO7DN, CLDN20, SHH, SOX8

Kinase: DCLK3 (doublecortin like kinase 3)
